Set: m6pr
Organism: Homo sapiens
Source: Harmonizome dataset GeneRIF Biological Term Annotations
Set type: biological term
Association: gene-biological term associations from literature-supported statements describing functions of genes
Measurement: association by literature curation
mannose-6-phosphate receptor (cation dependent). This gene encodes a member of the P-type lectin family. P-type lectins play a critical role in lysosome function through the specific transport of mannose-6-phosphate-containing acid hydrolases from the Golgi complex to lysosomes. The encoded protein functions as a homodimer and requires divalent cations for ligand binding. Alternatively spliced transcript variants encoding multiple isoforms have been observed for this gene. A pseudogene of this gene is located on the long arm of chromosome X. [provided by RefSeq, May 2011] (NCBI Entrez Gene Database, 4074)

Genes (4):
- GLA (galactosidase alpha)
- M6PR (mannose-6-phosphate receptor, cation dependent)
- RAB31 (RAB31, member RAS oncogene family)
- SORT1 (sortilin 1)
